GO term: T cell mediated immunity
Species: Rattus norvegicus
Database: Gene Ontology annotations
Description: Any process involved in the carrying out of an immune response by a T cell.
Identifier: GO:0002456
Synonyms: T lymphocyte mediated immunity; T-cell mediated immunity; T-lymphocyte mediated immunity
Parent terms: is a lymphocyte mediated immunity; is a adaptive immune response based on somatic recombination of immune receptors built from immunoglobulin superfamily domains
Child terms with annotated genes: type IV hypersensitivity (2); T cell mediated cytotoxicity (16); T cell mediated immune response to tumor cell (1); T cell antigen processing and presentation (5); peripheral T cell tolerance induction (1)
Aspect: biological process
Evidence codes: IBA biological aspect of ancestor; IEA electronic annotation; ISO sequence orthology

Genes annotated directly (7):
- Cd46 (CD46 molecule): involved in, IBA; ISO
- Cd70 (Cd70 molecule): involved in, IEA; ISO
- Cd8a (CD8 subunit alpha): acts upstream of or within, ISO | involved in, IBA
- Jag1 (jagged canonical Notch ligand 1): involved in, ISO
- Myo1g (myosin IG): involved in, IEA; ISO
- Nfkbiz (NFKB inhibitor zeta): involved in, IEA; ISO
- Slfn2 (schlafen family member 2): involved in, ISO

Genes annotated directly: acts upstream of or within, ISO (4):
- AABR07028902.1
- Ephb6 (Eph receptor B6)
- Foxp3 (forkhead box P3)
- Lyst (lysosomal trafficking regulator)

Genes annotated directly: involved in, IBA (5):
Cd46l1 Zp3r Cr1l Cr2 C4bpa

Shown not to apply (1):
- Cdh17 (cadherin 17): involved in, ISO

Further genes annotated to more specific terms (23):
Stxbp2 Aire Rftn1 Gata3 Kdm5d Treml4 Stx11 Hprt1 Ebag9 Emp2 Ctsh Trex1 LOC102553861 Vamp8 Ctsc RT1-CE16 Icam1 Snap23 Mill1 Gzmb Gfus Prf1 Rab27a
